Organism: Homo sapiens
Source: ChIP-Atlas target genes
Method: ChIP-seq peaks within 1 kb of the transcription start site, averaged over public experiments; at most 1,000 genes are listed

Genes ranked by mean peak score (175):
ZNF595, OPLAH, NDUFAB1, SEC24C, ERAP1, NPAS4, CLPX, NAGLU, TBX6, LSM10, UBE3C, ATP5F1E, HTR5A, SLC12A6, STRIP1, ZSCAN31, ZFYVE1, ZAP70, VDAC2, SEC14L1, TSLIG1, RBBP4, TYW2, WSB1, DHX40,
UCKL1, LEPROTL1, GTF2H4, TCERG1, LZTR1, FEM1A, RIN3, IMPACT, UFD1, CDC45, CCDC124, NUPR1, SUMO3, P4HB, ZFYVE27, UTP11, C6orf89, SLC67A1, XKR7, VPS29, RAD9B, TOP3B, CDK5RAP2, CMTM3, CALCOCO1,
IQSEC3, SAMD9L, MED15, LRRC61, VPS33A, UBE2L3, DYNC2I2, PPIL2, SNAP29, PI4KA, HNRNPH1, PEMT, PANK4, NAPEPLD, MPND, POLR2J3, ADGRG3, SUMO2, UHMK1, GP1BB, BAX, DTX2, HM13, PRCC, PPP5D1P,
CALM3, BOD1, OGDHL, TCEA2, CLPB, MARCHF2, TSNAXIP1, RANBP10, ALDH3B1, CXXC1, PPFIA4, MRPL40, HIRA, MTMR9, SFT2D2, CHMP4B, IFRD2, ALKBH3, TPGS1, CCZ1B, ACBD5, KIAA1586, CABIN1, HPCA, NEK3,
CYB5R4, USP31, WDR74, TPRKB, KHSRP, WBP1L, CPLX2, CCDC137, ERI1, PIGZ, HLTF, BANP, ZNF280A, SCRIB, SAE1, ZNF22, ILF3, WASHC2C, NUP214, BLOC1S1, MRPL27, EME1, AHCYL2, C1orf174, PAFAH2,
C1orf74, DYNLT4, IFTAP, BTBD19, TRMT2A, RANBP1, NTPCR, MARCHF8, EIF4G3, ZNF451, LUC7L2, FMC1-LUC7L2, ASZ1, NELFA, HSPA9, PPP1R12B, FAAP20, SLC33A1, CCAR2, TMED1, USE1, PSMA1, PDE3B, TSC2, NTHL1,
FBXW11, DOLPP1, AGER, NR1H3, AURKAIP1, ACP2, IFT56, ZNF8, RIMBP3C, RIMBP3B, PRAME, TSEN15, MR1, NLRP6, THAP7, RNF130, ZNF74, PDE4A, MPZL3, NUDCD3, PPP1R13L, SFXN1, SSBP1, TM9SF4, TNXB

Factor: ZNF215 (zinc finger protein 215)
